Set: regulation of establishment of cell polarity (GO:2000114)
Species: Caenorhabditis elegans
Database: WormEnrichr library Coexpression Predicted GO Biological Process 2018
Set type: genes predicted for the term from their co-expression with genes already linked to it

Genes (171):
aat-5, abts-3, ace-2, acy-1, aex-3, asd-2, atgp-1, B0198.3, bar-1, blmp-1, bug-1, cab-1, camt-1, cca-1, ccb-1, cccp-1, cdk-14, cdka-1, ceh-18, cfi-1, cha-1, ckr-2, clip-1, cmk-1, cpna-5,
daf-12, daf-5, deb-1, dep-1, dgk-1, dlk-1, dop-5, dyc-1, dyn-1, eff-1, egl-10, egl-13, egl-15, egl-19, egl-2, egl-21, egl-30, egl-44, egl-8, eps-8, exc-5, exc-7, F10E7.9, F21D12.3, F43B10.1,
feh-1, frm-3, fut-8, gar-2, gar-3, gbb-1, gbb-2, glc-3, glr-5, gpa-7, gpcp-1, hda-4, hif-1, hlb-1, hlh-30, ida-1, jnk-1, jph-1, kcc-2, kin-1, kin-2, kin-29, kin-36, klu-1, let-756,
lgc-39, lin-14, lin-18, lin-2, madd-4, madf-9, marc-5, mbl-1, mca-2, mca-3, mec-1, mef-2, mgl-2, mlk-1, mrp-1, mup-2, myrf-1, ncx-4, nep-2, nhl-1, nhr-3, nkb-3, nlg-1, nlp-14, pat-12,
pat-2, pat-4, pde-4, pde-6, pdfr-1, plc-1, pry-1, ptb-1, ptl-1, ptp-3, qui-1, rab-3, rbf-1, rfip-1, rig-6, rimb-1, rrc-1, sad-1, saeg-1, sams-1, sem-4, slo-1, slo-2, snf-11, snt-4,
soc-2, sol-1, svh-5, syd-1, syg-1, tag-180, tag-343, tax-6, tbc-16, tmc-1, tom-1, tpa-1, trk-1, trp-2, twk-17, tyra-3, ubc-17, uig-1, unc-10, unc-103, unc-104, unc-13, unc-14, unc-15, unc-18,
unc-2, unc-25, unc-36, unc-41, unc-43, unc-49, unc-53, unc-58, unc-64, unc-68, unc-7, unc-73, unc-79, unc-80, unc-82, unc-83, unc-9, unc-96, zag-1, ZC190.4, zfh-2
